PMC10241789-41467 2023 38953 MOESM1 ESM.pdf-11-NFAT5 NFAT5
Homo sapiens, Enrichr library Rummagene transcription factors

Study: PMC10241789
Set type: gene sets mined from supplementary tables of open-access papers
Resource: https://rummagene.com/

Genes (32):
- POU4F1 (POU class 4 homeobox 1)
- POU5F1B (POU class 5 homeobox 1B)
- ASCL1 (achaete-scute family bHLH transcription factor 1)
- TCF7L2 (transcription factor 7 like 2)
- SP8 (Sp8 transcription factor)
- TCF3 (transcription factor 3)
- KLF16 (KLF transcription factor 16)
- TCF4 (transcription factor 4)
- POU4F3 (POU class 4 homeobox 3)
- NHLH1 (nescient helix-loop-helix 1)
- ZNF740 (zinc finger protein 740)
- CDX1 (caudal type homeobox 1)
- KLF9 (KLF transcription factor 9)
- PBX3 (PBX homeobox 3)
- SP2 (Sp2 transcription factor)
- SNAI2 (snail family transcriptional repressor 2)
- MEIS2 (Meis homeobox 2)
- NFIA (nuclear factor I A)
- KLF5 (KLF transcription factor 5)
- SP1 (Sp1 transcription factor)
- YY1 (YY1 transcription factor)
- POU5F1 (POU class 5 homeobox 1)
- LIN54 (lin-54 DREAM MuvB core complex component)
- ZEB1 (zinc finger E-box binding homeobox 1)
- FIGLA (folliculogenesis specific bHLH transcription factor)
- MNX1 (motor neuron and pancreas homeobox 1)
- RREB1 (ras responsive element binding protein 1)
- ZNF263 (zinc finger protein 263)
- ID4 (inhibitor of DNA binding 4)
- MSC (musculin)
- PBX2 (PBX homeobox 2)
- SP3 (Sp3 transcription factor)
